# positive regulation of mesenchymal stem cell proliferation

Organism: Bos taurus
Source: Gene Ontology annotations
Aspect: biological process
Evidence codes: IEA electronic annotation

Any process that activates or increases the frequency, rate or extent of mesenchymal stem cell proliferation.

Genes annotated directly (2):
- CCNE1 (cyclin E1): involved in, IEA
- TGFB1 (transforming growth factor beta 1): involved in, IEA

Identifier: GO:1902462
Synonyms: positive regulation of MSC proliferation; up regulation of mesenchymal stem cell proliferation; up regulation of MSC proliferation; up-regulation of mesenchymal stem cell proliferation; up-regulation of MSC proliferation; upregulation of mesenchymal stem cell proliferation
Parent terms: is a regulation of mesenchymal stem cell proliferation; is a positive regulation of stem cell proliferation
Regulates: positively regulates mesenchymal stem cell proliferation
